# congenital adrenal hyperplasia

Organism: Mus musculus
Source: Rat Genome Database disease ontology annotations
Evidence codes: IAGP association of genotype and phenotype; IMP mutant phenotype; ISO sequence orthology

A steroid inherited metabolic disorder that is characterized by adrenal insufficiency and variable degrees of hyper or hypo androgyny manifestations resulting from steroidogenic enzyme deficiency.

Genes annotated directly (14):
- Avpr1a (arginine vasopressin receptor 1A): ISO from CTD PMID:17218722
- Avpr2 (arginine vasopressin receptor 2): ISO from CTD PMID:17218722
- Cyp11a1 (cytochrome P450, family 11, subfamily a, polypeptide 1): ISO PMID:12161514
- Cyp11b1 (cytochrome P450, family 11, subfamily b, polypeptide 1): IAGP from MouseDO; ISO PMID:1430088; ISO PMID:8964882
- Cyp17a1 (cytochrome P450, family 17, subfamily a, polypeptide 1): ISO from ClinVar PMID:10455016; ISO from CTD PMID:18645707; ISO PMID:2026124
- Cyp21a1 (cytochrome P450, family 21, subfamily a, polypeptide 1): ISO from ClinVar PMID:10364682; ISO from CTD PMID:16705555
- Cyp21a2-ps (cytochrome P450, family 21, subfamily a, polypeptide 2 pseudogene): ISO PMID:12930931
- Hsd3b1 (hydroxy-delta-5-steroid dehydrogenase, 3 beta- and steroid delta-isomerase 1): ISO PMID:8284113
- Htr4 (5 hydroxytryptamine (serotonin) receptor 4): ISO from CTD PMID:17218722
- Pde8b (phosphodiesterase 8B): ISO from CTD PMID:18272904
- Por (cytochrome p450 oxidoreductase): ISO from ClinVar PMID:14758361; ISO PMID:17505056; ISO from CTD PMID:18559916
- Prkar1a (protein kinase, cAMP dependent regulatory, type I, alpha): ISO from CTD PMID:15521956
- Ren1 (renin 1 structural): ISO PMID:31505456
- Star (steroidogenic acute regulatory protein): IAGP from MouseDO; IMP PMID:9326645; ISO from ClinVar PMID:11509019 | susceptibility, ISO PMID:8634702

Further genes annotated to more specific terms (4):
- Dcc (DCC netrin 1 receptor)
- Igfals (insulin-like growth factor binding protein, acid labile subunit)
- Igfbp3 (insulin-like growth factor binding protein 3)
- Pole (polymerase (DNA directed), epsilon)

Identifier: DOID:0050811
Synonyms: adrenal hypoplasia congenita; congenital adrenal hyperplasias
Parent terms: is a physical disorder; is a steroid inherited metabolic disorder; is a Adrenogenital Syndrome; is a adrenal gland disease
Child terms with annotated genes: IMAGEI Syndrome (1); Congenital Adrenal Hyperplasia due to 21 Hydroxylase Deficiency (6); Lipoid Congenital Adrenal Hyperplasia (2); Congenital Adrenal Hyperplasia, Type 5 (1)
